Paget disease extramammary
Homo sapiens, Enrichr library Rare Diseases GeneRIF ARCHS4 Predictions

Set type: genes associated with a disease
Resource: https://www.ncbi.nlm.nih.gov/gene/about-generif

Genes (200):
ABCC1, ACTN4, ADAM15, ADAR, AKT1, ANAPC2, ANKRD52, ANXA11, AP1B1, AP3D1, APH1A, ARF3, ARHGAP35, ARHGEF11, ARHGEF2, ATP1A1, ATXN2L, ATXN7L3, BAG6, BCL9L, BLTP2, CANT1, CAPN1, CAPNS1, CARM1,
CCAR2, CDC42BPB, CDC42BPG, CENPB, CEP170B, CHD3, CHMP4B, CHPF2, CIC, CLPTM1, CLUH, CMTR1, CNOT12, CNOT3, CORO1B, CTDSP2, CTNNA1, CTNND1, CYFIP1, DCAF15, DGCR2, DNAJC5, DNM2, DVL3, EIF4G1,
ELF4, ELMO3, ERF, ERGIC1, ESYT2, FAM120A, FBRS, FBXL19, FLII, FLNA, FURIN, GAA, GAK, GANAB, GATAD2A, GBF1, GCN1, GIPC1, GNB1, GNB2, GPR107, GRINA, HDGF, HDLBP, HNRNPL,
HNRNPUL1, HNRNPUL2-BSCL2, HTT, HUWE1, IGF2R, IL13RA1, INF2, INPPL1, INTS1, ISY1-RAB43, ITPR3, JUP, KDM2A, KDM5C, KHNYN, KLF16, LAMP1, LASP1, LRP10, LRRC59, MAPKAPK2, MARK2, MBTPS1, MGAT1, MGAT4B,
MINK1, MOGS, MYH9, MYO1C, MYO9B, MYOF, NACC1, NCOR2, NDST1, NECTIN2, NELFB, NFE2L1, NHSL3, NIBAN2, NOP9, NUCB1, NUMA1, OGFR, PACSIN2, PBX2, PCNX3, PHRF1, PICALM, PIEZO1, PKP3,
PLCB3, PLEKHM2, PLXNB2, PNPLA6, POLR2A, PPP6R1, PRKCSH, PRPF19, PRR12, PRRC2A, PTBP1, PTPA, PTPN23, PXN, RAB1B, RAB35, RAB5B, RAB5C, RAD23B, RAI1, REXO1, RPS6KA4, RXRA, SACK1H, SBF1,
SBNO2, SCAF1, SCRIB, SDF4, SEC16A, SEC61A1, SEPTIN9, SERINC2, SH3BP5L, SH3GLB2, SLC39A7, SLC4A2, SLC9A1, SMARCD2, SMG5, SNX33, SP1, SPINT1, SRRM2, SSH3, ST14, STRN4, SUPT6H, SZRD1, TAOK2,
TBC1D9B, TFE3, TLN1, TMBIM1, TMEM127, TMEM259, TMEM63B, TNRC18, TPD52L2, TRAF7, TRAPPC10, TRIM25, TRIM28, TRIP12, U2AF2, UBA1, UBE2Z, UPF1, VASP, VPS37C, WDR1, ZC3H7B, ZDHHC5, ZNF865, ZSWIM8
